Organism: Schizosaccharomyces pombe
Source: PomBase single-locus phenotype annotations

Genes whose perturbation gives this phenotype (3):
- tor1 (TORC2 serine/threonine protein kinase Tor1): tor1-L2045D (amino_acid_mutation, Not assayed or wild type, microscopy) PMID:22645648
- gmf1 (actin regulatory protein gmf1): gmf1+ (wild_type, Overexpression, microscopy) PMID:20517925
- adf1 (cofilin): adf1-1 (amino_acid_mutation, Not assayed or wild type, microscopy) PMID:16467379

Phenotype: aggregated actin cortical patches during vegetative growth
A physical cellular phenotype observed in the vegetative growth phase of the life cycle in which actin cortical patches cluster together more than normal.
Identifier: FYPO:0005430
Synonyms: aggregated actin cortical patch distribution during vegetative growth; aggregated actin cortical patch localisation during vegetative growth; aggregated actin cortical patch localization during vegetative growth; aggregated actin patches during vegetative growth; aggregated F-actin patches during vegetative growth
Parent terms: is a mislocalized actin cortical patches during vegetative growth
Child terms with annotated genes: aggregated actin cortical patches during mitotic interphase (1)
